Organism: Rattus norvegicus
Source: Rat Genome Database disease ontology annotations
Evidence codes: ISO sequence orthology

Genes annotated directly (1):
- Dock8 (dedicator of cytokinesis 8): ISO from ClinVar PMID:28492532

Disease: autosomal dominant intellectual developmental disorder 2
An autosomal dominant intellectual developmental disorder that has material basis in an autosomal dominant mutation of the DOCK8 gene on chromosome 9p24.
Identifier: DOID:0070032
Synonyms: autosomal dominant mental retardation 2; autosomal dominant non-syndromic intellectual disability 2; INTELLECTUAL DISABILITY, AUTOSOMAL DOMINANT 2; MRD2
Parent terms: is a autosomal dominant intellectual developmental disorder
